Organism: Candida dubliniensis CD36
Source: Gene Ontology annotations
Aspect: molecular function
Evidence codes: ISM sequence model

Genes annotated directly (1):
- tV(UAC)1: enables, ISM PMID:9023104

GO term: GUA codon-amino acid adaptor activity
A triplet codon-amino acid adaptor activity that recognizes a GUA codon.
Identifier: GO:0033451
Synonyms: GTA codon-amino acid adaptor activity
Parent terms: is a triplet codon-amino acid adaptor activity
